Organism: Homo sapiens
Source: Gene Ontology annotations
Aspect: molecular function
Evidence codes: IBA biological aspect of ancestor

Genes annotated directly: enables, IBA (4):
GUCY2C, GUCY2D, GUCY2F, NPR1

Further genes annotated to more specific terms (126):
- FPR3
- UTS2R
- BRS3
- NPFFR1
- CCKBR
- PROKR1
- PTH1R
- GPRC6A
- FPR1
- GP1BA (glycoprotein Ib platelet subunit alpha)
- NTSR1
- CYSLTR1
- GAL (galanin and GMAP prepropeptide)
- NPR2
- GLP2R
- NPR3
- OPRD1
- MC4R
- F2RL3
- VIPR2
- GPR37
- AGTR2
- NLRP6 (NLR family pyrin domain containing 6)
- SCTR
- PROKR2
- HCRTR1
- OGFR
- F2RL1
- CALCRL
- OGFRL1
- GLP1R
- AGTR1
- GALR1
- NPSR1
- NPBWR1
- TACR1
- F2R
- HCRTR2
- TACR3
- RAMP1
- SORCS3
- SSTR4
- GPR32P1 (GPR32 pseudogene 1)
- NPY4R2
- BDKRB2
- EDNRB
- TSHR
- GRPR
- CRCP
- SSTR2
- GPR32
- CX3CR1
- OPRL1
- LHCGR
- BDKRB1
- CRHR1
- NPY6RP
- MAS1
- RXFP4
- AVPR1A
- PRLHR
- FBXW7-AS1 (FBXW7 antisense RNA 1)
- APLNR
- NPBWR2
- MRGPRD (MAS related GPR family member D)
- F2RL2
- VIPR1
- GIPR
- AGTRAP
- SSTR5
- AVPR2
- GPR84
- NTSR2
- KISS1R
- RAMP2
- GPR139
- LTB4R2
- MCHR1
- MLNR
- QRFPR
- SORCS1
- TACR2
- SSTR1
- GPR37L1
- CALCR
- GALR3
- CRHR2
- CCKAR
- MC2R
- INPP5K (inositol polyphosphate-5-phosphatase K)
- RXFP2
- GPR143
- S1PR2
- RAMP3
- GALR2
- FPR2
- NMBR
- LTB4R
- SORCS2
- MCHR2
- MC3R
- GPR83
- CYSLTR2
- MC1R
- NPY4R
- SSTR3
- GPR171
- AVPR1B
- GHRHR
- OPRK1
- NPY2R
- PTH2R
- ADCYAP1R1
- NPY1R
- FSHR
- OPRM1
- NMUR1
- RXFP3
- NPY5R
- GCGR
- RXFP1
- EDNRA
- OXTR
- NMUR2
- NPFFR2
- MC5R

GO term: peptide receptor activity
Combining with an extracellular or intracellular peptide to initiate a change in cell activity.
Identifier: GO:0001653
Parent terms: is a signaling receptor activity
Child terms with annotated genes: G protein-coupled peptide receptor activity (124); natriuretic peptide receptor activity (3); opioid growth factor receptor activity (2)
